Organism: Danio rerio
Source: FishEnrichr library GO Biological Process 2018
Set type: genes annotated to a Gene Ontology biological process

Genes (51):
amfra, amfrb, anapc11, ankib1a, ankib1b, arel1, asb11, ccnf, cdc34a, cdc34b, chfr, crbn, fbxw5, hecw2a, itchb, kbtbd2, kbtbd3, kbtbd4, kbtbd8, klhl24a, klhl24b, klhl38b, LOC100333926, LOC558876, lrsam1,
pdzrn4, peli2, peli3, prkn, rbx1, rnf14, rnf144aa, rnf144ab, rnf144b, rps27a, si:ch1073-440b2, si:ch211-278j3, si:ch211-284e13, si:ch211-81a5, smurf1, smurf2, trim3a, trim3b, ube2g1a, ube2g1b, ube2g2, ube2na, ube2nb, ube2wb, vhl,
znf598

Set: protein ubiquitination (GO:0016567)
